# White blood cell, Blood

Organism: Homo sapiens
Source: CellMarker 2.0
Tissue: Blood
Condition: normal

Marker genes (1):
- PTPRC (protein tyrosine phosphatase receptor type C): reported as CD45; experiment (PMID 27206795, 29336105)

Cell Ontology: CL:0000738
Papers: Tumor-selective replication herpes simplex virus-based technology significantly improves clinical detection and prognostication of viable circulating tumor cells. Oncotarget 2016 (PMID 27206795) | Senescence chips for ultrahigh-throughput isolation and removal of senescent cells. Aging cell 2018 (PMID 29336105)
